Transcription factor: ZNF691 (zinc finger protein 691)
Species: Homo sapiens
Database: ChEA3 tissue library, muscle
Content: genes co-expressed with the factor in samples of this tissue

Co-expressed genes (300):
UQCC4, CDPF1, PYM1, MRPL55, BOLA1, MRPL27, TIMM8A, DEMA1, TMEM69, ING4, C12orf57, ELP5, NDUFA2, ATP5MK, PEX11B, COMMD9, PCGF1, SNHG33, ZNRD2, CYB5D2, SDHAF3, WRAP53, MAD2L1BP, MRPL54, OXSM,
MRPS18A, C18ORF21, ATP5MJ, KRT10-AS1, PEX12, PIH1D1, POP4, MRPS28, TMEM187, ATRAID, SETD9, TMEM223, B9D1, PARS2, MRPL24, CHCHD1, LAMTOR4, ATP5MF, COX7C, SMIM11B, MRPL43, WDR53, RFESD, SNRPC, FMC1,
SLU7, LNP1, CETN3, ZBED8, COA3, NAA38, NIF3L1, UQCRQ, TIMM10, ZNF628, TMEM177, ELP6, MRM2, IFTAP, ZBED8L, TMEM186, SNU13, WBP1, GEMIN7, NPRL2, MRPL11, THAP8, UQCC2, PGAP2, C19orf44,
RPS25, CLDND2, MRPL2, DNAJC12, TTC1, TPRKB, AC007906.1, METTL23, RPL14P1, C1D, UQCRH, PSMB6, MRPS34, LAMTOR5, NDUFA13, PHPT1, RIDA, MRPS14, COX6B1, ICAM3, MRPL40, TMEM42, LAGE3, HINT2, RP11-54D18.2,
ATP5MC3, LYSET, PRDX3, MRPL51, LCMT1, SF3B5, DCTN3, DNAAF2, GPANK1, MRPS12, MRPL53, CHMP2A, ATRIP, EEF1B2, PEX39, FASTKD4, PMS2P7, USF1, NDUFC2, HAX1, CISD3, COA6, MRPL44, SMIM30, TMEM60,
PLGRKT, NDUFAF3, METTL5, PTRHD1, SUGP1, SEPTIN7P9, FUNDC1, ATP5MG, COX14, POLR2I, PEX2, GON7, PEX19, PAOX, HIGD2A, PSMB10, TIMM9, DKC1, MRPS26, POLR2F, AMZ2P1, SDHAF1, CHCHD5, KGD4, JTB,
COX4I1, RPP30, TCEAL1, BLOC1S1, NDUFB6, TMEM14C, ATP5PF, C19orf53, LSM2, COMMD3, MRPL50, SARNP, RAMAC, ODAD4, TEFM, PSMB5, COX6C, BCS1L, TIMM8B, PAM16, VPS28, IP6K2, NDUFA11, NTMT1, AC003002.4,
NMRK1, CCDC51, YEATS4, AHSP, MED20, MRPL21, AKAP3, BOLA3, AKR7A2, HPGDS, SAT2, BLVRA, TMEM126A, CCDC134, RABGGTA, TUSC2, DNAI7, NPM1P14, ROMO1, CTD-3105H18.16, TMEM242, CTD-2554C21.1, FAU, CFAP298, DAZAP2,
DBP, HMBS, MRPL9, MRPL45, HPF1, METTL26, MCAT, MRPL20, NUDT2, MRPL16, NDUFB4, NDUFA7, VSIG8, TUBA5P, TMEM230, TMEM14B, PFDN1, SNAPIN, TRMT10A, NDUFS7, APOM, CCDC107, C14orf119, RANBP1, RPS13,
VPS25, AC104389.1, TTC32, ARV1, UQCR10, NDUFA6, SUPT4H1, DPM3, TRAPPC6A, UQCR11, PIN4, AD000671.6, TXN2, NOP16, ANAPC11, ABCB5, BABAM1, RFXANK, DNPH1, TOMM7, CA5BP1, MRPL39, POLR2K, CIAO2B, TIMM23,
AL358852.1, ZCRB1, NDUFA12, SURF2, PMS2P2, METTL25B, RBX1, C19orf81, SPATA24, RPS3AP12, TRAPPC2L, PRCC, RPL32, MICOS10, THAP1, POLR2G, SFTPA1, TTC33, TIMMDC1, MRPS33, METTL14, FIS1, SCUBE2, GABARAPL2, UQCC5,
HOXA10-HOXA9, PSENEN, POLR2J, LIN37, RPL7P6, ABT1, MLX, SMIM20, DRG1, BANF1, NCBP2AS2, FASTKD3, RANGRF, PIGU, H4C9, COX17, PARK7, H2BC6, UXT, TRMT10C, FDX2, AMZ2, CPA5, SCAND1, ALKBH2
